# CAF-1 complex

Organism: Caenorhabditis elegans
Source: Gene Ontology annotations
Aspect: cellular component
Evidence codes: IBA biological aspect of ancestor

A conserved heterotrimeric protein complex that promotes histone H3 and H4 deposition onto newly synthesized DNA during replication or DNA repair; specifically facilitates replication-dependent nucleosome assembly with the major histone H3 (H3.1). In many species the CAF-1 subunits are designated p150, p60, and p48.

Genes annotated directly (2):
- chaf-1 (Chromatin assembly factor 1 subunit A dimerization domain-containing protein): part of, IBA
- chaf-2 (CAF1B/HIR1 beta-propeller domain-containing protein): part of, IBA

Identifier: GO:0033186
Synonyms: chromatin assembly factor 1 complex
Parent terms: is a protein-containing complex
